MP_ABNORMAL_FOLLICULAR_B_CELL_MORPHOLOGY
Mus musculus, MSigDB 2026.2.Mm, Mammalian Phenotype Ontology

any structural anomaly of a resting mature B cell with distinct phenotypic characteristics (CD23-positive, CD21-positive) found typically in the B cell follicle region of the spleen and lymph nodes

Exact source: MP:0008172

Members (72):
Bcl3, Hax1, Nedd9, Klhl6, Btk, Arhgap17, Bach2, Ptpn22, Nfkbia, Tlr8, Niban3, Timp2, Prkcd, Pepd, Kdelr1, Duoxa2, Zbtb1, Cyld, Birc3, Cd72, Pgm3, Pdia6, Fas, Lyn, Blnk,
Nfkb2, Sfn, Plcg2, Arhgef1, Dock10, Bmf, Ikzf3, Mtor, Traf3ip2, Ptprc, Map3k14, Cr2, Aicda, Tlr7, Siglec1, Was, Ptpn2, Wipf1, Bcl2l11, Fli1, Aire, Ighm, Socs1, Micu1, Parp14,
Sik3, Tnfsf13b, Rras2, Pik3cd, Bmal1, Card11, Apoe, Bcl10, Irf8, Atp11c, Paxx, Adgrg3, Spns2, Klrb1, Cog6, Cd5, Tnfrsf13b, Pik3ap1, Ncf2, Tle4, Son, Sppl2a
